Drugs and their targets in the Therapeutic Target Database (DSigDB)
Organism: Homo sapiens

CHEMBL197536: inhibitor of PRKDC
CHEMBL373979: inhibitor of PRKDC
CHEMBL175944: inhibitor of PRKDC
CHEMBL178969: inhibitor of PRKDC
CHEMBL176064: inhibitor of PRKDC
CHEMBL179591: inhibitor of PRKDC
CHEMBL197551: inhibitor of PRKDC
CHEMBL200733: inhibitor of PRKDC
CHEMBL426894: inhibitor of PRKDC
CHEMBL175883: inhibitor of PRKDC
CHEMBL179043: inhibitor of PRKDC
CHEMBL177279: inhibitor of PRKDC
CHEMBL276746: inhibitor of PRKDC
CHEMBL97024: inhibitor of PRKDC
CHEMBL369146: inhibitor of PRKDC
CHEMBL105613: inhibitor of PRKDC
CHEMBL372804: inhibitor of PRKDC
CHEMBL361588: inhibitor of PRKDC
CHEMBL197218: inhibitor of PRKDC
CHEMBL367141: inhibitor of PRKDC
CHEMBL196920: inhibitor of PRKDC
AGN-PC-00CVXL: inhibitor of PRKDC
CHEMBL221410: inhibitor of PRKDC
CHEMBL375346: inhibitor of PRKDC
CHEMBL223437: inhibitor of PRKDC
MLS000757116: inhibitor of PRKDC
CHEMBL106543: inhibitor of PRKDC
CHEMBL223559: inhibitor of PRKDC
AGN-PC-00CH2H: inhibitor of PRKDC
CHEMBL198476: inhibitor of PRKDC
CHEMBL223041: inhibitor of PRKDC
CHEMBL179914: inhibitor of PRKDC
AGN-PC-00BKG8: inhibitor of PRKDC
CHEMBL425391: inhibitor of PRKDC
CHEMBL105612: inhibitor of PRKDC
CHEMBL223381: inhibitor of PRKDC
CHEMBL176233: inhibitor of PRKDC
CHEMBL426654: inhibitor of PRKDC
CHEMBL222929: inhibitor of PRKDC
CHEMBL179276: inhibitor of PRKDC
